# BH4-deficient hyperphenylalaninemia B

Organism: Homo sapiens
Source: Rat Genome Database disease ontology annotations
Evidence codes: EXP inferred from experiment; IAGP association of genotype and phenotype; ISS sequence or structural similarity

A tetrahydrobiopterin (BH4)-deficient hyperphenylalaninemia that is characterized by hyperphenylalaninemia, depletion of the neurotransmitters dopamine and serotonin, and progressive cognitive and motor deficits that has material basis in homozygous or compound heterozygous mutation in the GCH1 gene on chromosome 14q22.2.

Genes annotated directly (2):
- GCH1 (GTP cyclohydrolase 1): EXP from CTD; IAGP from ClinVar; IAGP from OMIM; 26 more
- PTS (6-pyruvoyltetrahydropterin synthase): IAGP from ClinVar PMID:10319579

Identifier: DOID:0112225
Synonyms: GTP cyclohydrolase 1 deficiency; GTP Cyclohydrolase I Deficiency; GTP CYCLOHYDROLASE I DEFICIENCY WITH HYPERPHENYLALANINEMIA; HPABH4B; tetrahydrobiopterin-deficient hyperphenylalaninemia B; tetrahydrobiopterin-deficient hyperphenylalaninemia due to GTP cyclohydrolase I deficiency
Parent terms: is a autosomal recessive disease; is a tetrahydrobiopterin (BH4)-deficient hyperphenylalaninemia; is a phenylketonuria
